# pontocerebellar hypoplasia type 1A

Organism: Caenorhabditis elegans
Source: Alliance of Genome Resources disease annotations
Evidence codes: IEA electronic annotation

A pontocerebellar hypoplasia that is characterized by central and peripheral motor dysfunction, hypotonia, spasticity and failure to thrive, has material basis in homozygous or compound heterozygous mutation in the VRK1 gene.

Associated genes (1):
- vrk-1 (Serine/threonine-protein kinase VRK1): implicated via orthology, IEA based on VRK1 (Hsa)

Identifier: DOID:0060265
Synonyms: PCH1A; pontocerebellar hypoplasia with anterior horn cell disease; pontocerebellar hypoplasia with infantile spinal muscular atrophy
Parent terms: is a autosomal recessive disease; is a pontocerebellar hypoplasia type 1
